Phenotype: Sensory ataxia
Species: Homo sapiens
Database: Human Phenotype Ontology gene annotations
Description: Incoordination of movement caused by a deficit in the sensory nervous system. Sensory ataxia can be distinguished from cerebellar ataxia by asking the patient to close his or her eyes. Persons with cerebellar ataxia show only a minimal worsening of symptoms, whereas persons with sensory ataxia show a marked worsening of symptoms.
Identifier: HP:0010871
Synonyms: Afferent ataxia; Ataxia, sensory; Spinal ataxia
Parent terms: is a Impaired proprioception

Genes with this phenotype in their diseases (17):
- AARS1 (alanyl-tRNA synthetase 1): leukoencephalopathy, hereditary diffuse, with spheroids 2 (OMIM:619661, 1/2)
- COX18 (cytochrome c oxidase assembly factor COX18): Charcot-Marie-tooth disease axonal type 2MM (OMIM:621488, 1/1)
- DNAJC3 (DnaJ heat shock protein family (Hsp40) member C3): juvenile-onset diabetes mellitus-central and peripheral neurodegeneration syndrome (OMIM:616192, 5/5); Juvenile-onset diabetes mellitus-central and peripheral neurodegeneration syndrome (ORPHA:445062, frequent)
- EGR2 (early growth response 2): Charcot-Marie-Tooth disease type 3 (OMIM:145900, 1/1)
- FLVCR1 (FLVCR choline and heme transporter 1): posterior column ataxia-retinitis pigmentosa syndrome (OMIM:609033)
- GPI (glucose-6-phosphate isomerase): hemolytic anemia due to glucophosphate isomerase deficiency (OMIM:613470)
- KPNA3 (karyopherin subunit alpha 3): spastic paraplegia 88, autosomal dominant (OMIM:620106, 1/2)
- MPZ (myelin protein zero): neuropathy, congenital hypomyelinating, 2 (OMIM:618184, 1/1); Charcot-Marie-Tooth disease type 3 (OMIM:145900, 1/1)
- NAGLU (N-acetyl-alpha-glucosaminidase): Charcot-Marie-Tooth disease axonal type 2V (OMIM:616491, 9/21)
- PIEZO2 (piezo type mechanosensitive ion channel component 2): arthrogryposis, distal, with impaired proprioception and touch (OMIM:617146)
- PMP22 (peripheral myelin protein 22): Charcot-Marie-Tooth disease type 3 (OMIM:145900, 1/1); Charcot-Marie-Tooth disease type 1A (ORPHA:101081, frequent)
- POLG (DNA polymerase gamma, catalytic subunit): sensory ataxic neuropathy, dysarthria, and ophthalmoparesis (OMIM:607459, 1/7)
- PRX (periaxin): Charcot-Marie-Tooth disease type 4F (OMIM:614895); Charcot-Marie-Tooth disease type 3 (OMIM:145900, 1/1)
- RNF170 (ring finger protein 170): autosomal dominant sensory ataxia 1 (OMIM:608984, 2/2)
- SH3TC2 (SH3 domain and tetratricopeptide repeats 2): Charcot-Marie-Tooth disease type 4C (ORPHA:99949, occasional)
- TWNK (twinkle mtDNA helicase): sensory ataxic neuropathy, dysarthria, and ophthalmoparesis (OMIM:607459, 1/7); progressive external ophthalmoplegia with mitochondrial DNA deletions, autosomal dominant 3 (OMIM:609286)
- UCHL1 (ubiquitin C-terminal hydrolase L1): spastic paraplegia 79A, autosomal dominant, with ataxia (OMIM:620221, 2/31)
